# ZIC1 (Zic family zinc finger 1)

Organism: Homo sapiens
Source: TFLink, small-scale evidence

Targets (4):
- BCL2L13 (BCL2 like 13): inferred by curator [TRRUST]; PMID 29087512, 20713527
- EIF3M (eukaryotic translation initiation factor 3 subunit M): inferred by curator [TRRUST]; PMID 29087512, 20713527
- JUND (JunD proto-oncogene, AP-1 transcription factor subunit): inferred by curator [TRRUST]; PMID 29087512, 20713527
- TLCD3A (TLC domain containing 3A): inferred by curator [TRRUST]; PMID 29087512, 20713527
